Transcription factor: TIGD5 (tigger transposable element derived 5)
Species: Homo sapiens
Database: ChEA3 tissue library, osteoblast
Content: genes co-expressed with the factor in samples of this tissue

Co-expressed genes (300):
CTBP1 ZNF282 CSNK1G2 BRF1 LRRC47 BANP LEMD2 EHMT1 CHST2 NR2F6 TNIP2 TRIM11 SBNO2 STK11 MEX3D AXIN1 FBXL14 LENG9 LRRC14 SLC5A2 MTA1 PTK7 AP5B1 RNASEK-C17orf49 CAPN10
CTDP1 PPP1R37 HOXC12 ALG12 ZNF496 SSBP4 TRAPPC12 IER5L IER5 SH3BP2 JUND ZNF746 PPP1R3F IRF2BP1 MAU2 RPL36A-HNRNPH2 WDR24 OGFR MKNK2 ZNF696 CEBPB ZNF446 FRAT1 PNPLA6 ZCCHC3
SBF1 NKX6-2 OBSCN TMEM115 KEAP1 PIAS4 RBM15B OBSL1 AC234582.2 CACTIN ZNF710 AEBP1 CCDC71L ZNF775 FBXW5 PDXK RP11-329A14.1 ZNF516 UPF1 SCRIB ALKBH4 MID1IP1 PLEKHM2 PGS1 PIM3
PRR5 DNMT3A RP11-1035H13.3 IRF2BPL GJD3 CHKB-CPT1B ZFPM1 TRIM35 TGFBR3L LRRC24 ZNF837 SOX12 STARD3 NIPAL4 PNMA8B ZNF579 COL27A1 PARP4P2 BBC3 TSNARE1 AGAP3 FBXO31 PPP1R12C THAP11 CCDC102A
INTS15 HPS6 ARHGEF18 RP11-574F21.3 NADK TRIP6 APBA3 TMEM79 REXO1 PLEKHH3 WDR55 POR LZTS2 EXD3 NELFA HS6ST1P1 PCDH8P1 GAK CDAN1 RP11-691N7.6 ZNF497 COL7A1 ADGRA2 ASB13 MIB2
AGRN SLC66A1 SLC22A17 ARHGAP10 BCAR1 EGLN2 SCAP TWIST1 CBARP SLC7A5P2 FBN2 HIF3A CDC42EP5 TECPR2 RP11-578F21.10 C8orf82 RETREG2 ZNF517 KLF15 CAPN15 BRD1 WDR13 XXBAC-BPG246D15.9 FGF23 SOCS3
TSPAN14 KIF26B TLNRD1 BRAT1 TRIM27 EVA1B AMN ZNRF2P1 CROCCP2 TRIM65 XPC ITM2C USF2 RCC2 E4F1 CTD-3092A11.1 DACT3 POLRMT SLC66A2 PKN1 TTYH3 CDIPT TUSC1 ZSWIM4 TMEM259
TYK2 HAGHL DNM1 LDB1 DVL2 PMS2P7 SALL1 LRIG3 DENND2B MGAT1 GPR63 EEF2 UNC93B1 CSNK1E PCGF1 WDR81 TBX3 RGPD5 PRICKLE3 B3GNT9 TRIP10 BMF DVL1 CITED4 SOCS1
MTRNR2L3 ARMC5 USP19 SIX5 ZNF74 CTU1 ZFP91-CNTF SYDE1 TPRA1 HIP1R SLC43A1 COL24A1 CTD-2086L14.1 FZD2 EIF3CL PWWP2B TFAP4 MIR1915HG ARID3A EVC2 LRFN4 AC129492.1 CLUHP3 BTBD2 PPARG
PTCD1 MPZL1 NAPRT H2BC6 HECW1 PAX3 CACFD1 MEIS3 CLDN23 SLC75A1 SLC12A9 SHOX POLR3E PAPLN TTC36 IL17RC PHKG1 RNF123 CHST7 ITPKC REPIN1 STAT5A AC004980.7 DGCR2 SLC7A6OS
ISL1 MAMDC2 IL4I1 ZNF500 NUTM2B RETREG3 TRAF7 NCK2 ZNF865 TYMP NINL ANO4 TRNP1 ZFP41 ATXN7L3 CPSF1 SPRY1 SLC35F6 FASTK PCNX3 LLGL1 EBF4 ZBTB7A MAGEL2 ABHD16A
ADCY3 RP11-290H9.2 RCC1L MFSD12 RP4-725G10.3 SLC35H1 OGFOD2 RNF31 NPHP3-ACAD11 PHLDA3 SLC26A6 UBXN6 TFEB GRIN2D YPEL4 RP11-467J12.3 LYPD3 PPP6R2 ACSF3 GRAMD1A DHX34 PISD COL18A1 ACVRL1 S1PR2
